SP8 (Sp8 transcription factor)
Homo sapiens, ChEA3 tissue library, colon

Content: genes co-expressed with the factor in samples of this tissue

Co-expressed genes (300):
NOVA2, HS3ST4, SKOR2, AC006466.5, MTCYBP32, TRARG1, ATP5MGP6, RP3-389A20.5, HSPE1P25, AC093166.2, MTND5P20, MLNR, AC007679.4, ENPP7P12, VN1R84P, CIART, CTD-2384B9.1, RP11-708J19.3, PRKACG, CTD-2275D10.2, STUM, RP11-432B6.1, RP11-1236K1.8, RP11-43P8.2, RP11-767C4.1,
BANF1P4, TMCO2, RP11-49K24.5, MARK1, RP11-456J20.1, RP11-829H16.5, RP11-647O20.1, SPATA45, RP11-82O19.2, TRAJ21, PLIN1, C9orf50, AC018442.1, RP3-405J10.2, MRPL22P1, RP11-178C3.7, TMCO5B, RP11-129G17.2, RP11-213G2.3, IQSEC3P1, CTB-152G17.4, SLFNL1, RTEL1P1, RP11-22B10.3, TRAJ25,
RP11-666O2.5, HIC2, KCNJ9, RP11-8L18.3, GULOP, KLHL9, KB-1572G7.5, AC079987.2, PKD1L1, CRHR2, MAS1L, TNXB, HSP90B2P, THRSP, FOSL1P1, RP11-236P24.1, PCDHA14, METTL24, PKD1, OR10V3P, RP11-761B3.1, AC005086.3, RP11-958N24.1, RPS2P39, PPIAP30,
SLC25A6P5, GPAM, RP13-228J13.10, EIF2S3B, ZBTB8OSP1, SNX18P1Y, JPH2, CTD-2319I12.9, RP11-758N13.3, RP1-130L23.1, RP11-578F21.10, RPL31P20, RP11-47A17.2, RP11-462D18.2, UPK3BP1, HMGN1P12, POU3F3, BAHCC1, TRIM45, RPL36P19, CTC-398G3.6, IMPDH1P10, MEIS2, RP11-1415C14.3, TGFBR3,
RPL21P32, RP11-351I21.7, IQSEC3, RP11-123C21.2, HSFY1, CILP, CTC-471F3.5, SETBP1, AC007312.3, SLC35F1, RP11-539G18.1, STOX2, RP11-694I15.7, RCCD1, RP11-208G20.3, TRAJ5, WSCD2, AL596220.1, PRDM11, RP11-411G7.2, TRAJ18, LPL, PRELID1P3, TNS1, RP1-107N3.1,
ANKRD30BL, LOC440461, TRBV26OR9-2, TRAJ35, C11orf16, GRIK1, WNK2, CTB-55P19.1, ANK2, RP11-297K7.1, SNX2P2, RP11-2A1.1, CRIP1P3, SLC8A2, RP11-797H7.6, RP11-1J11.1, RP11-456J20.2, RPL7P1, CTC-394G3.2, TRPS1, PRSS48, PRUNE2, RHCG, RP11-792A8.3, RP11-642E20.5,
PTPRS, PLIN4, PPP1R12B, RP11-432M8.7, RP4-659I19.1, RP3-366N23.4, MESTP1, SORBS1, ZFHX3, CTA-246H3.11, HDAC4, MTND4P9, HSPE1P19, SBK2, TRAJ19, AC108448.2, LRIG1, FCF1P7, IP6K3, RP11-232D9.2, KIF1B, AHNAK2, ANO8, USP17L18, RP11-432M8.12,
CTIF, RP1-128O3.5, ITGA7, AC006445.1, ELOA3P, MTND5P9, DNM1P30, FABP7P1, RP11-792A8.1, CNR1, TNRC18, PGAM1P4, DPYSL3, BNC2, RP11-424M22.1, JRKL, RP5-972B16.2, RP11-95J11.1, RP11-17E4.1, LA16C-2F2.5, KIAA0408, PCDHB19P, MYCLP2, BRK1P2, LPP,
SVIL, AC107081.1, KCNH2, RP11-107E21.1, TRAJ38, CICP14, RP1-85D24.3, RP11-408I18.9, RP11-395B20.2, HECTD4, ATP2B4, ADCYAP1R1, TRAJ13, CDR1, SPATA13, ZNF436, EPPK1, NNAT, RNF150, RP11-358N4.3, PCLO, CT476828.20, CTB-159G17.4, IGHVII-51-2, RP11-183E24.1,
RP11-284H12.1, ARL2BPP5, NCAM1, RP11-434H6.2, RP11-528A4.3, RP11-208C17.4, RP3-391O22.1, FAM90A18, FAM90A19, RP11-26C10.1, CLDN17, MAP6D1, FAT4, MTCO3P17, MAPK8IP2, ZNF846, FLNC, KDM6A, TRAJ11, MRM1, MAPK4, MDH1B, ACACB, RP6-29D12.3, HSPA8P17,
HIPK3, KCNMA1, RP11-216M21.1, FTLP16, DIP2B, TLN2, CTC-507E2.2, SBF1, INHBE, CACNA1C, AC024067.1, ACTG2, RP11-272M24.2, SYNM, FAXC, USP51, AP2A2, SLC25A42, IGHV3-57, HERC2, PBX3, RP11-216P6.2, CCDC136, RP11-856M7.8, OR7A1P,
TACR2, LHCGR, NKX1-1, TRIM60P15, GFRA4, RP1-76C18.1, CHCHD4P5, AKR7A2P1, CRYGFP, POU3F2, ADGRB3, RP11-613E4.5, KDM4B, MAGI3, MEIS1, HINT1P2, MCM3AP, RP3-403A15.5, HTT, RP11-111A24.2, AC010184.1, RP11-8L8.1, RP11-1212A22.1, STON1, KB-1907C4.2
